Set: NEFL
Species: Homo sapiens
Database: Enrichr library BioPlex 2017
Set type: proteins that physically interact with the named protein or belong to its complex
Resource: http://bioplex.hms.harvard.edu/

Genes (12):
BICD1, BICD2, DPP9, NEFH, NEFM, RABEP1, RMC1, RSPRY1, SACK1H, SEC16A, SYNC, VIM
